Organism: Homo sapiens
Source: Harmonizome dataset Pathway Commons Protein-Protein Interactions
Set type: interacting protein
Association: protein-protein associations from low-throughput or high-throughput protein-protein interaction data
Measurement: association by data aggregation

Genes (130):
- ADRA1B (adrenoceptor alpha 1B)
- AGA (aspartylglucosaminidase)
- AHSG (alpha 2-HS glycoprotein)
- ALB (albumin)
- AMPD3 (adenosine monophosphate deaminase 3)
- AP1M1 (adaptor related protein complex 1 subunit mu 1)
- AP4E1 (adaptor related protein complex 4 subunit epsilon 1)
- APOA1 (apolipoprotein A1)
- APOA2 (apolipoprotein A2)
- APOA4 (apolipoprotein A4)
- APOC1 (apolipoprotein C1)
- APOC2 (apolipoprotein C2)
- APOC3 (apolipoprotein C3)
- APOE (apolipoprotein E)
- ATM (ATM serine/threonine kinase)
- CABLES1 (Cdk5 and Abl enzyme substrate 1)
- CACNA1I (calcium voltage-gated channel subunit alpha1 I)
- CAMTA1 (calmodulin binding transcription activator 1)
- CDC45 (cell division cycle 45)
- CDCP1 (CUB domain containing protein 1)
- CEP44 (centrosomal protein 44)
- CFB (complement factor B)
- CFD (complement factor D)
- CFH (complement factor H)
- CHKB (choline kinase beta)
- CLCA2 (chloride channel accessory 2)
- CNOT1 (CCR4-NOT transcription complex subunit 1)
- CRB1 (crumbs cell polarity complex component 1)
- CROT (carnitine O-octanoyltransferase)
- CST3 (cystatin C)
- DCD (dermcidin)
- DDB1 (damage specific DNA binding protein 1)
- DERL1 (derlin 1)
- DGKG (diacylglycerol kinase gamma)
- DICER1 (dicer 1, ribonuclease III)
- DMD (dystrophin)
- EXOC6 (exocyst complex component 6)
- F2 (coagulation factor II, thrombin)
- F7 (coagulation factor VII)
- FGA (fibrinogen alpha chain)
- FN1 (fibronectin 1)
- GABBR1 (gamma-aminobutyric acid type B receptor subunit 1)
- GARIN5B (golgi associated RAB2 interactor family member 5B)
- GCN1 (GCN1 activator of EIF2AK4)
- GFAP (glial fibrillary acidic protein)
- GJC2 (gap junction protein gamma 2)
- GRAP2 (GRB2 related adaptor protein 2)
- GSN (gelsolin)
- HP (haptoglobin)
- HPX (hemopexin)
- IGDCC4 (immunoglobulin superfamily DCC subclass member 4)
- IGHG1 (immunoglobulin heavy constant gamma 1 (G1m marker))
- IGHG2 (immunoglobulin heavy constant gamma 2 (G2m marker))
- IGKC (immunoglobulin kappa constant)
- ITGA2 (integrin subunit alpha 2)
- ITGB5 (integrin subunit beta 5)
- ITIH1 (inter-alpha-trypsin inhibitor heavy chain 1)
- JARID2 (jumonji and AT-rich interaction domain containing 2)
- KCNMA1 (potassium calcium-activated channel subfamily M alpha 1)
- KIAA0232 (KIAA0232)
- KLK3 (kallikrein related peptidase 3)
- KPNA2 (karyopherin subunit alpha 2)
- KRT1 (keratin 1)
- KRT10 (keratin 10)
- KRT13 (keratin 13)
- KRT14 (keratin 14)
- KRT16 (keratin 16)
- KRT5 (keratin 5)
- KRT6A (keratin 6A)
- KRT6B (keratin 6B)
- KRT9 (keratin 9)
- LAT (linker for activation of T cells)
- LDB3 (LIM domain binding 3)
- MIA2 (MIA SH3 domain ER export factor 2)
- MYL4 (myosin light chain 4)
- MYLK3 (myosin light chain kinase 3)
- NCOA3 (nuclear receptor coactivator 3)
- NLRC4 (NLR family CARD domain containing 4)
- NPHS1 (NPHS1 adhesion molecule, nephrin)
- OBSL1 (obscurin like cytoskeletal adaptor 1)
- OR2T6 (olfactory receptor family 2 subfamily T member 6)
- OR3A2 (olfactory receptor family 3 subfamily A member 2)
- OR8D2 (olfactory receptor family 8 subfamily D member 2)
- PALB2 (partner and localizer of BRCA2)
- PCDH1 (protocadherin 1)
- PCED1B (PC-esterase domain containing 1B)
- PDE4B (phosphodiesterase 4B)
- PDZRN4 (PDZ domain containing ring finger 4)
- PEG3 (paternally expressed 3)
- PF4V1 (platelet factor 4 variant 1)
- PHC3 (polyhomeotic homolog 3)
- PIAS1 (protein inhibitor of activated STAT 1)
- PIAS2 (protein inhibitor of activated STAT 2)
- PIAS4 (protein inhibitor of activated STAT 4)
- PLA2G4F (phospholipase A2 group IVF)
- PPBP (pro-platelet basic protein)
- PRSS3 (serine protease 3)
- QTRT2 (queuine tRNA-ribosyltransferase accessory subunit 2)
- RANBP2 (RAN binding protein 2)
- RANBP3 (RAN binding protein 3)
- RESF1 (retroelement silencing factor 1)
- RLF (RLF zinc finger)
- RYR2 (ryanodine receptor 2)
- SACS (sacsin molecular chaperone)
- SCAF1 (SR-related CTD associated factor 1)
- SCN5A (sodium voltage-gated channel alpha subunit 5)
- SERPING1 (serpin family G member 1)
- SETX (senataxin)
- SGO2 (shugoshin 2)
- SH3BP5 (SH3 domain binding protein 5)
- SLA2 (Src like adaptor 2)
- SLC1A5 (solute carrier family 1 member 5)
- SLC25A13 (solute carrier family 25 member 13)
- SLC9A8 (solute carrier family 9 member A8)
- SMAD3 (SMAD family member 3)
- SORBS3 (sorbin and SH3 domain containing 3)
- SPAST (spastin)
- SPATA31A7 (SPATA31 subfamily A member 7)
- ST13 (ST13 Hsp70 interacting protein)
- SUMO1 (small ubiquitin like modifier 1)
- THRAP3 (thyroid hormone receptor associated protein 3)
- TIAM1 (TIAM Rac1 associated GEF 1)
- TLN2 (talin 2)
- TRAPPC11 (trafficking protein particle complex subunit 11)
- TSC22D1 (TSC22 domain family member 1)
- TTN (titin)
- TTPAL (alpha tocopherol transfer protein like)
- TTR (transthyretin)
- ZNF232 (zinc finger protein 232)
- ZNF292 (zinc finger protein 292)

Set: PLAG1
pleiomorphic adenoma gene 1. Pleomorphic adenoma gene 1 encodes a zinc finger protein with 2 putative nuclear localization signals. PLAG1, which is developmentally regulated, has been shown to be consistently rearranged in pleomorphic adenomas of the salivary glands. PLAG1 is activated by the reciprocal chromosomal translocations involving 8q12 in a subset of salivary gland pleomorphic adenomas. Three transcript variants encoding two different isoforms have been found for this gene. [provided by RefSeq, Jul 2008] (NCBI Entrez Gene Database, 5324)
Link: http://www.ncbi.nlm.nih.gov/gene/5324
